# nucleolar ribonuclease P complex

Organism: Arabidopsis thaliana
Source: Gene Ontology annotations
Aspect: cellular component
Evidence codes: IBA biological aspect of ancestor; IEA electronic annotation

A ribonuclease P complex located in the nucleolus of a eukaryotic cell, where it catalyzes the 5' endonucleolytic cleavage of precursor tRNAs to yield mature tRNAs. Eukaryotic nucleolar ribonuclease P complexes generally contain a single RNA molecule that is necessary but not sufficient for catalysis, and several protein molecules.

Genes annotated directly (3):
- GAF1 (Polymerase/histidinol phosphatase-like protein): part of, IBA
- POP1 (ribonuclease Ps): part of, IEA; IBA
- EMB1687 (ribonuclease P family protein / Rpp14 family protein): part of, IBA

Identifier: GO:0005655
Synonyms: nucleolar RNase P complex
Parent terms: is a multimeric ribonuclease P complex; is a nuclear protein-containing complex; part of nucleolus
